Organism: Homo sapiens
Source: miEAA, miRPathDB GO Biological process mature

microRNAs (10):
hsa-miR-196b-5p, hsa-miR-586, hsa-miR-185-5p, hsa-miR-943, hsa-miR-133b, hsa-miR-1-3p, hsa-miR-4464, hsa-miR-668-3p, hsa-miR-3146, hsa-miR-224-5p

microRNA set: substantia nigra development
